chlorhexidine
Homo sapiens, DSigDB

Evidence: PubChem bioassay activity

Targets (40):
- ABCB1 (ATP binding cassette subfamily B member 1)
- ABHD5 (abhydrolase domain containing 5, lysophosphatidic acid acyltransferase): IC50 1.655 uM; IC50 2.138 uM; IC50 2.175 uM; IC50 2.635 uM
- APAF1 (apoptotic peptidase activating factor 1)
- AR (androgen receptor): Ratio Potency (uM) 3.30503 uM; Ratio Potency (uM) 3.72066 uM; Potency 16.9301 uM; Ratio Potency (uM) 16.9301 uM
- ATXN2 (ataxin 2): Potency 31.6228 uM
- CYP19A1 (cytochrome P450 family 19 subfamily A member 1): Potency 24.1139 uM; Potency 24.1881 uM
- CYP1A2 (cytochrome P450 family 1 subfamily A member 2)
- CYP2D6 (cytochrome P450 family 2 subfamily D member 6 (gene/pseudogene)): Potency 7.9433 uM
- DRD1 (dopamine receptor D1)
- EHMT2 (euchromatic histone lysine methyltransferase 2): Potency 14.1254 uM
- ESR1 (estrogen receptor 1): Ratio Potency (uM) 6.61637 uM; Ratio Potency (uM) 9.31485 uM; Potency 12.2261 uM; Potency 19.3127 uM
- GBA1 (glucosylceramidase beta 1): Potency 6.3096 uM; Potency 16.3433 uM
- GSK3A (glycogen synthase kinase 3 alpha): AC50_uM 162.8 uM
- HKDC1 (hexokinase domain containing 1): IC50_Mean 8.99 uM
- HTT (huntingtin): Potency 14.1254 uM
- IDH1 (isocitrate dehydrogenase (NADP(+)) 1): Potency 14.581 uM
- IL1B (interleukin 1 beta)
- KCNK9 (potassium two pore domain channel subfamily K member 9)
- KCNQ1 (potassium voltage-gated channel subfamily Q member 1)
- KPNB1 (karyopherin subunit beta 1): Potency 51.7352 uM
- MAPT (microtubule associated protein tau)
- MC4R (melanocortin 4 receptor): IC50 1.997 uM
- MDM2 (MDM2 proto-oncogene)
- MDM4 (MDM4 regulator of p53)
- MLLT3 (MLLT3 super elongation complex subunit): AC50_uM 5.27 uM
- MRGPRX1 (MAS related GPR family member X1)
- NFE2L2 (NFE2 like bZIP transcription factor 2): Ratio Potency (uM) 2.2835 uM
- NLRP3 (NLR family pyrin domain containing 3)
- NR1H4 (nuclear receptor subfamily 1 group H member 4): Potency 48.6728 uM
- PAX8 (paired box 8): AC50_uM 5.69 uM; AC50_uM 12.25 uM; AC50_uM 20.02 uM; AC50_uM 21.59 uM
- PLIN1 (perilipin 1): IC50 2.138 uM; IC50 2.175 uM; IC50 2.312 uM
- PLIN5 (perilipin 5): IC50 1.655 uM; IC50 2.635 uM; IC50 2.642 uM; IC50 4.022 uM
- PPARD (peroxisome proliferator activated receptor delta): Potency 38.6622 uM
- PPP1CA (protein phosphatase 1 catalytic subunit alpha)
- RAD52 (RAD52 DNA repair protein): AC50_uM 1.7 uM
- RAD54L (RAD54 like)
- SNUPN (snurportin 1): Potency 51.7352 uM
- TDP1 (tyrosyl-DNA phosphodiesterase 1): Potency 12.9953 uM; Potency 16.3601 uM; Potency 18.8375 uM
- UBE2N (ubiquitin conjugating enzyme E2 N): IC50 2.197 uM; IC50 3.012 uM
- USP1 (ubiquitin specific peptidase 1): Potency 56.2341 uM
